SPNS1 (Homo sapiens): relations recorded in curated interaction databases

SPNS1 interacts with ACE2 (BioGRID) [PMID 34709727]; ADORA2A (IntAct/BioGRID) [PMID 28298427]; AQP3 (BioGRID) [PMID 33961781]; ARF6 (BioGRID) [PMID 34079125]; ARMC6 (BioGRID) [PMID 33961781]; ARMC8 (BioGRID) [PMID 29911972]; AUP1 (BioGRID) [PMID 33961781]; BCL2 (IntAct/BioGRID/HPRD) [PMID 12815463]; BCL2L1 (IntAct/BioGRID/HPRD) [PMID 12815463]; BDKRB2 (IntAct/BioGRID) [PMID 28298427]; CA10 (BioGRID) [PMID 33961781]; CCR8 (IntAct/BioGRID) [PMID 28298427]; CCR9 (IntAct/BioGRID) [PMID 28298427]; CHRM5 (IntAct/BioGRID) [PMID 28298427]; CLEC16A (BioGRID) [PMID 36538041]; CLEC2D (BioGRID) [PMID 33961781]; CLEC4E (BioGRID) [PMID 33961781]; CLN5 (BioGRID) [PMID 23464991]; CLUAP1 (BioGRID) [PMID 29615496]; COIL (BioGRID) [PMID 34079125]; CUL3 (BioGRID) [PMID 35563538]; CYB5B (BioGRID) [PMID 31536960]; CYCS (IntAct) [PMID 12815463]; DUSP7 (BioGRID) [PMID 28675297]; EGFR (BioGRID) [PMID 36736316].
SPNS1 interacts with FAM120A (BioGRID) [PMID 29395067]; FAM120C (BioGRID) [PMID 29395067]; FFAR1 (BioGRID) [PMID 33961781]; FLT4 (IntAct/BioGRID) [PMID 35384245]; FURIN (BioGRID) [PMID 34709727]; GPR182 (BioGRID) [PMID 33961781]; GPRC5B (BioGRID) [PMID 33961781]; GZMH (BioGRID) [PMID 33961781]; HLA-B (BioGRID) [PMID 33961781]; HLA-DQA1 (BioGRID) [PMID 33961781]; HSCB (IntAct/BioGRID) [PMID 28380382]; HTR2C (IntAct/BioGRID) [PMID 28298427]; IL12RB1 (BioGRID) [PMID 33961781]; KLK15 (BioGRID) [PMID 33961781]; KLRB1 (BioGRID) [PMID 33961781]; LAMP2 (BioGRID) [PMID 34079125]; LAMTOR1 (BioGRID) [PMID 34079125]; MAP3K15 (BioGRID) [PMID 24981860]; NLRX1 (IntAct/BioGRID) [PMID 21903422]; NPC1 (BioGRID) [PMID 33144569]; NPTN (BioGRID) [PMID 31536960]; NR2C2 (BioGRID) [PMID 30463901]; NTRK1 (IntAct/BioGRID) [PMID 35384245]; NTRK3 (IntAct/BioGRID) [PMID 35384245]; OPALIN (BioGRID) [PMID 33961781].
SPNS1 interacts with P2RY8 (BioGRID) [PMID 33961781]; PLD3 (BioGRID) [PMID 35007762]; PLEKHA4 (BioGRID) [PMID 31091453]; POMK (IntAct/BioGRID) [PMID 32707033]; PRKN (BioGRID) [PMID 35256949]; RAMP3 (BioGRID) [PMID 33961781]; RC3H1 (BioGRID) [PMID 30209976]; RHOA (BioGRID) [PMID 31871319]; RHOH (BioGRID) [PMID 31871319]; RRBP1 (BioGRID) [PMID 24981860]; SDHB (IntAct) [PMID 12815463]; SEC63 (BioGRID) [PMID 33957083]; SLC16A11 (IntAct) [PMID 28666119]; SPPL2B (BioGRID) [PMID 33961781]; SYNGR1 (BioGRID) [PMID 33961781]; TES (BioGRID) [PMID 28378594]; TMEM192 (BioGRID) [PMID 33545068]; TMPRSS11B (BioGRID) [PMID 34709727]; TNFSF8 (BioGRID) [PMID 33961781]; TP53 (BioGRID) [PMID 32807901]; UNC93B1 (BioGRID) [PMID 21903422]; USP19 (IntAct) [PMID 19615732]; VSIG4 (BioGRID) [PMID 33961781].